# heart rudiment

Organism: Danio rerio
Source: ZFIN single-gene phenotypes, by affected structure or process
Aspect: zebrafish anatomy

The migrating myocardial precursors of the heart rudiment form a cone like structure between 19.5 hpf and 22 hpf, and eventually telescope out into the primitive heart tube at 24hpf.

Genes whose perturbation gives this phenotype (27):
- acvr1l (activin A receptor, type 1 like): (rotated) acvr1l<tm110b/tm110b> ZDB-PUB-080309-9
- ajuba (ajuba LIM protein): (increased distribution) s883Tg + MO1-ajuba ZDB-PUB-120718-2; (peripheral region increased distribution) s883Tg + MO1-ajuba ZDB-PUB-120718-2
- atp1a1a.1 (ATPase Na+/K+ transporting subunit alpha 1a, tandem duplicate 1): (extracellular matrix composition) atp1a1a.1<la1/la1>; twu34Tg ZDB-PUB-120105-83; (extracellular matrix composition) atp1a1a.1<m883/m883> ZDB-PUB-120105-83; (lacks parts or has fewer parts of type heart rudiment extracellular matrix) atp1a1a.1<m883/m883> ZDB-PUB-120105-83; 1 more
- bmp7a (bone morphogenetic protein 7a): (unfused from heart rudiment) bmp7a<ty68a/ty68a> ZDB-PUB-970210-7
- cdx1b (caudal type homeobox 1 b): (absent) cdx1b<as39/as39> (AB) ZDB-PUB-201120-146
- cfap53 (cilia and flagella associated protein 53): (right side mislocalised) cfap53<hu10478/hu10478> ZDB-PUB-151105-3; (determination of heart left/right asymmetry decreased process quality) cfap53<hu10478/hu10478> ZDB-PUB-151105-3
- enc3 (ectodermal-neural cortex 3): (mislocalised) WT + MO1-enc3 ZDB-PUB-121206-28
- fgf8a (fibroblast growth factor 8a): (decreased size) fgf8a<ti282a/ti282a> ZDB-PUB-080722-27
- foxh1 (forkhead box H1): (cardioblast anterior-lateral migration process quality) foxh1<pr1/pr1>; twu34Tg ZDB-PUB-130208-3
- foxj1a (forkhead box J1a): (right side of whole organism anterior-posterior axis) TU + MO3-foxj1a ZDB-PUB-090319-5; (bilateral) TU + MO3-foxj1a ZDB-PUB-090319-5
- foxj1b (forkhead box J1b): (bilateral) TU + MO1-foxj1b ZDB-PUB-090319-5; (right side of whole organism anterior-posterior axis) TU + MO1-foxj1b ZDB-PUB-090319-5
- gata5 (GATA binding protein 5): (bifurcated) WT + MO1-gata5 ZDB-PUB-170210-5; (morphology) WT + MO1-gata5 ZDB-PUB-170210-5
- gpr161b (G protein-coupled receptor 161b): (morphology) WT + MO1-gpr161b ZDB-PUB-080902-26
- hand2 (heart and neural crest derivatives expressed 2): (bifurcated) WT + MO2-hand2 ZDB-PUB-120706-11
- has2 (hyaluronan synthase 2): (rotated) twu34Tg + MO1-has2 + MO2-has2 ZDB-PUB-080309-9; (mislocalised) twu34Tg + MO1-has2 ZDB-PUB-130405-5; (bilateral symmetry) twu34Tg + MO1-has2 ZDB-PUB-130405-5
- hspb12 (heat shock protein, alpha-crystallin-related, b12): (displaced to whole organism axis) WT + MO3-hspb12 ZDB-PUB-131119-28; (displaced to whole organism right side) WT + MO4-hspb12 ZDB-PUB-131119-28; (displaced to whole organism right side) WT + MO3-hspb12 ZDB-PUB-131119-28; 1 more
- hspb7 (heat shock protein family B (small) member 7): (split bilaterally) WT + MO3-hspb7 + MO4-hspb7 ZDB-PUB-131119-28; (malformed) WT + MO3-hspb7 + MO4-hspb7 ZDB-PUB-131119-28; (displaced to whole organism right side) WT + MO3-hspb7 + MO4-hspb7 ZDB-PUB-131119-28; 7 more
- isl1a (ISL LIM homeobox 1a): (peripheral region absent) isl1a<sa29/sa29>; s883Tg ZDB-PUB-170121-4
- klf8 (KLF transcription factor 8): (absent) AB + MO1-klf8 ZDB-PUB-170720-15; (absent) AB + MO2-klf8 ZDB-PUB-170720-15
- s1pr2 (sphingosine-1-phosphate receptor 2): (malformed) s1pr2<te273/te273> ZDB-PUB-070614-24; (bifurcated) s1pr2<m93/m93> ZDB-PUB-081217-22; (split) s1pr2<m93/m93> ZDB-PUB-150103-1
- scn12aa (sodium channel, voltage gated, type XII, alpha a): (decreased size) f1Tg + MO1-scn12aa ZDB-PUB-100330-29; (has fewer parts of type cardiac muscle cell) f1Tg + MO1-scn12aa ZDB-PUB-100330-29
- sox32 (SRY-box transcription factor 32): (split) sox32<ta56/ta56> ZDB-PUB-991102-11
- spaw (southpaw): (bilateral symmetry) twu34Tg + MO2-spaw ZDB-PUB-080218-11; (myocardial precursor mislocalised) md3Tg; y1Tg + MO1-spaw ZDB-PUB-130405-5; (bilateral symmetry) twu34Tg + MO1-spaw ZDB-PUB-080218-11; 2 more
- spns2 (SPNS lysolipid transporter 2, sphingosine-1-phosphate): (bifurcated) spns2<sk12/sk12> ZDB-PUB-081217-22
- tbx16 (T-box transcription factor 16): (mislocalised) AB + MO3-tbx16 ZDB-PUB-070907-29
- tbxta (T-box transcription factor Ta): (cardioblast anterior-lateral migration process quality) twu34Tg + MO1-tbxta ZDB-PUB-130208-3
- wtip (WT1 interacting protein): (right side mislocalised) AB + MO2-wtip ZDB-PUB-160804-11

Identifier: ZFA:0000115
Synonyms: heart cone; rudimentary heart
Parent terms: is a anatomical entity; is a portion of tissue; part of cardiovascular system
